# PANTOPRAZOLE SODIUM

Organism: Homo sapiens
Source: Harmonizome dataset DGIdb Drug Targets 2026
Set type: drug
Association: protein-drug associations by data aggregation and curation
Measurement: association by data aggregation

Genes (9):
- ATP4B (ATPase H+/K+ transporting subunit beta)
- SLC22A6 (solute carrier family 22 member 6)
- SLC22A8 (solute carrier family 22 member 8)
- ATP4A (ATPase H+/K+ transporting subunit alpha)
- GCG (glucagon)
- MAPT (microtubule associated protein tau)
- CYP2C19 (cytochrome P450 family 2 subfamily C member 19)
- VDR (vitamin D receptor)
- NFE2L2 (NFE2 like bZIP transcription factor 2)

Link: https://dgidb.org/results?searchType=drug&searchTerms=PANTOPRAZOLE SODIUM
